Organism: Homo sapiens
Source: ChEA3 tissue library, lung
Content: genes co-expressed with the factor in samples of this tissue

Co-expressed genes (300):
ZNF37BP, DDHD1, ODF2L, CLN5, ZSCAN30, SHPRH, ERVW-1, ZNF471, INTU, CFAP69, FAM241A, NOPCHAP1, B4GALNT2, OPHN1, KPNA5, FRK, ABCC9, PARP15, ZNF493, ZNF280D, CYP46A1, APOL4, FSIP2, SPTLC3, FAM228B,
CCDC144A, PPIP5K2, CCDC125, CECR7, MIPOL1, STK33, ATP9B, C4BPB, ADAM32, ZNF780A, XAF1, MYLK3, CCDC169, UNC80, KIAA1328, WDPCP, SCART1, FBXO15, CAPS2, SULT1B1, SZT2, CYB5R4, AP002962.1, POTEC, ADAMTSL3,
FTO, USP33, TMEM212, NEDD4, NXNL2, ZC3H11D, TMEM45A, ACSM2A, GSTM2, PCDHA4, BLOC1S6, HTN1, SPATA6L, AL023806.1, KLF8, ACOT11, MTRFR, GADL1, PEAK1, RPAP2, WTIP, ORC4, ZNF670-ZNF695, FAM47E, REV3L,
HTRA4, ASB3, SFT2D2, CYSLTR1, MYORG, ABCA9, PGBD2, CCDC122, ALPK1, IGFL4, ZNF519, NFX1, AGO3, CYB5R5, ZNF562, RP11-9J18.1, SRD5A1, TBC1D8B, CCDC144BP, RDH16, KCNB1, ASPA, TMEM182, EFCAB3, ANKRD20A8P,
ANKRD20A3P, EYS, TTC34, EPPIN, ZNF445, HELB, RASEF, TEX35, LDHAL6CP, CYP3A5, TBC1D32, DYNAP, CFAP54, STK3, MORC4, PGM5P2, ZNF621, LINC02898, INO80C, TIGD1, RP11-749H20.3, EPB41L4A, SLC22A25, ZNF37A, ATP10B,
L2HGDH, RP11-536C10.3, MAB21L3, ALG11, GLIPR1L2, TECRL, FGF13, RP1-76C18.1, RP11-47I22.4, LCLAT1, CCDC30, ATXN3, AC008072.1, CACNB4, DPY19L2P2, SCD5, TCTN1, SHC4, PUS7L, NEGR1, TEX9, HERC2P9, HERC2P5, HERC2P8, MCF2L2,
GOLGA8J, EFCAB6, GSG1, HTN3, THUMPD1, RP11-153M7.3, PACRGL, SLCO1A2, ZNF480, UTS2B, RPS6KA5, TPH2, COL28A1, CHP2, LRRTM4, RP11-10O17.1, CES3, SLC35E3, BBS5, ASTN2, ACADSB, C2CD3, CRYBB2P1, STARD8, REXO1L1P,
TCAF2, FAM221A, RP11-484L7.2, OR4A14P, TBCK, FER, RP11-308D16.2, FOXD4L5, AKR1B15, SERPINA10, UGT8, DELEC1, RGMA, SHISA9, KATNAL2, C4orf36, ANGEL2, GOLGA8N, KCNC4, RP11-526A4.1, RP11-307A17.2, PATE4, S100PBP, RP11-402K9.1, MED9,
CT476828.20, CT476828.21, CT476828.5, DNM1P51, HLA-L, C15orf40, REDIC1, GNRHR2, MROH7, SKINT1L, CFLAR, SPINK9, SPP2, RP11-74M13.4, XKR9, NADSYN1, TBC1D29P, ZNF429, MGAT4C, DUX4L19, ANKRD20A19P, TOGARAM2, HLA-DQA1, GOLGA6L9, TRIM22,
ZNF788P, ZKSCAN3, GYG2P1, NIBAN3, SLC38A9, USP6, ZNF506, ZBTB37, MTCO1P1, DNAJC10, CCDC90B, CA5B, GK5, TTC7B, SOD2, METTL21A, KLHL33, ZNF83, ADH4, ANKRD36BP2, SMAD2, RP5-1000K24.2, RP11-432M8.5, ZDHHC15, DUX4L26,
CTD-2554C21.2, OR11A1, RP11-192H23.4, RP5-1063M23.3, GALR1, USP17L11, ROCK1P1, NSUN5P1, RP11-203I2.2, PDZD9, AC009299.4, NAPG, DNAH8, ZNF124, RAD51D, REL, SFXN2, FAM120C, BCAS3, HERC2P4, N4BP2L2, FGGY, AC008565.1, MPV17L, CDC27P1,
GOLGA8F, CPN2, ACSF3, ZNF667, CLASP2, FAM153B, FBXL20, PDE4DIP, RP11-726G1.1, DCHS2, FNTA, RP1L1, RPL3L, PLEKHA1, KIAA2012, ASB4, ZNF529, SLC14A2, GOLGA2P5, PCSK5, ZNF793, AC024560.3, ZNF585A, GTF2IP13, USH2A

Transcription factor: ZNF224 (zinc finger protein 224)
